Set: hsa-miR-1267
Species: Homo sapiens
Database: Harmonizome dataset TargetScan Predicted Conserved microRNA Targets
Description: microRNA 1267. microRNAs (miRNAs) are short (20-24 nt) non-coding RNAs that are involved in post-transcriptional regulation of gene expression in multicellular organisms by affecting both the stability and translation of mRNAs. miRNAs are transcribed by RNA polymerase II as part of capped and polyadenylated primary transcripts (pri-miRNAs) that can be either protein-coding or non-coding. The primary transcript is cleaved by the Drosha ribonuclease III enzyme to produce an approximately 70-nt stem-loop precursor miRNA (pre-miRNA), which is further cleaved by the cytoplasmic Dicer ribonuclease to generate the mature miRNA and antisense miRNA star (miRNA*) products. The mature miRNA is incorporated into a RNA-induced silencing complex (RISC), which recognizes target mRNAs through imperfect base pairing with the miRNA and most commonly results in translational inhibition or destabilization of the target mRNA. The RefSeq represents the predicted microRNA stem-loop. [provided by RefSeq, Sep 2009] (NCBI Entrez Gene Database, 100302286)
Link: http://www.targetscan.org/cgi-bin/targetscan/vert_70/targetscan.cgi?mirg=hsa-miR-1267
Set type: microRNA
Association: target gene-microRNA associations predicted using conserved miRNA seed sequences
Measurement: association by computational motif search

Genes (150):
- MMP13 (matrix metallopeptidase 13)
- TOE1 (target of EGR1, exonuclease)
- PPBP (pro-platelet basic protein)
- CR1 (complement C3b/C4b receptor 1 (Knops blood group))
- ARHGAP32 (Rho GTPase activating protein 32)
- PRKD1 (protein kinase D1)
- MAP3K12 (mitogen-activated protein kinase kinase kinase 12)
- ZFYVE1 (zinc finger FYVE-type containing 1)
- PEX3 (peroxisomal biogenesis factor 3)
- TBL1X (transducin beta like 1 X-linked)
- CSRNP3 (cysteine and serine rich nuclear protein 3)
- ATP2B1 (ATPase plasma membrane Ca2+ transporting 1)
- PLEKHM1 (pleckstrin homology and RUN domain containing M1)
- SHROOM2 (shroom family member 2)
- GIMAP4 (GTPase, IMAP family member 4)
- OPN3 (opsin 3)
- NDC1 (NDC1 transmembrane nucleoporin)
- PIWIL2 (piwi like RNA-mediated gene silencing 2)
- FRK (fyn related Src family tyrosine kinase)
- PCGF5 (polycomb group ring finger 5)
- ANO8 (anoctamin 8)
- DAB1 (DAB adaptor protein 1)
- SRGAP2 (SLIT-ROBO Rho GTPase activating protein 2)
- GAS2 (growth arrest specific 2)
- MAN2A1 (mannosidase alpha class 2A member 1)
- TNKS2 (tankyrase 2)
- TCF7L2 (transcription factor 7 like 2)
- CD164 (CD164 molecule)
- PIK3R3 (phosphoinositide-3-kinase regulatory subunit 3)
- TNPO3 (transportin 3)
- TP53INP2 (tumor protein p53 inducible nuclear protein 2)
- DNMT3B (DNA methyltransferase 3 beta)
- PC (pyruvate carboxylase)
- PRKAA2 (protein kinase AMP-activated catalytic subunit alpha 2)
- SCN1A (sodium voltage-gated channel alpha subunit 1)
- MAP4 (microtubule associated protein 4)
- SIAH1 (siah E3 ubiquitin protein ligase 1)
- WSB2 (WD repeat and SOCS box containing 2)
- ADAM12 (ADAM metallopeptidase domain 12)
- FUT8 (fucosyltransferase 8)
- DZIP1 (DAZ interacting zinc finger protein 1)
- AGAP2 (ArfGAP with GTPase domain, ankyrin repeat and PH domain 2)
- MICU3 (mitochondrial calcium uptake 3)
- SLA2 (Src like adaptor 2)
- CTDSPL2 (CTD small phosphatase like 2)
- TRAPPC6B (trafficking protein particle complex subunit 6B)
- CAMK2D (calcium/calmodulin dependent protein kinase II delta)
- COCH (cochlin)
- PPHLN1 (periphilin 1)
- HSDL2 (hydroxysteroid dehydrogenase like 2)
- SLC31A1 (solute carrier family 31 member 1)
- SPATS2L (spermatogenesis associated serine rich 2 like)
- HECW2 (HECT, C2 and WW domain containing E3 ubiquitin protein ligase 2)
- SALL1 (spalt like transcription factor 1)
- FLRT2 (fibronectin leucine rich transmembrane protein 2)
- ALG9 (ALG9 alpha-1,2-mannosyltransferase)
- RUNX1T1 (RUNX1 partner transcriptional co-repressor 1)
- RSAD2 (radical S-adenosyl methionine domain containing 2)
- HAPSTR1 (HUWE1 associated protein modifying stress responses)
- FBXL17 (F-box and leucine rich repeat protein 17)
- TSN (translin)
- SLC39A10 (solute carrier family 39 member 10)
- APC (APC regulator of Wnt signaling pathway)
- ANKH (ANKH inorganic pyrophosphate transport regulator)
- GRIA1 (glutamate ionotropic receptor AMPA type subunit 1)
- ELF5 (E74 like ETS transcription factor 5)
- RPS6KL1 (ribosomal protein S6 kinase like 1)
- LAMC2 (laminin subunit gamma 2)
- KCNMA1 (potassium calcium-activated channel subfamily M alpha 1)
- PPP4R4 (protein phosphatase 4 regulatory subunit 4)
- AHNAK (AHNAK nucleoprotein)
- MEF2A (myocyte enhancer factor 2A)
- CHRDL1 (chordin like 1)
- MORN4 (MORN repeat containing 4)
- ZBTB37 (zinc finger and BTB domain containing 37)
- C1orf52 (chromosome 1 open reading frame 52)
- ELAPOR1 (endosome-lysosome associated apoptosis and autophagy regulator 1)
- ANPEP (alanyl aminopeptidase, membrane)
- RALBP1 (ralA binding protein 1)
- SYN2 (synapsin II)
- KCNQ5 (potassium voltage-gated channel subfamily Q member 5)
- NSUN7 (NOP2/Sun RNA methyltransferase family member 7)
- XYLT2 (xylosyltransferase 2)
- BCLAF1 (BCL2 associated transcription factor 1)
- NKAIN2 (sodium/potassium transporting ATPase interacting 2)
- MRPS25 (mitochondrial ribosomal protein S25)
- PCDH19 (protocadherin 19)
- SLC35F1 (solute carrier family 35 member F1)
- PPP2CA (protein phosphatase 2 catalytic subunit alpha)
- PLPPR5 (phospholipid phosphatase related 5)
- PABPC1L2B (poly(A) binding protein cytoplasmic 1 like 2B)
- EYA4 (EYA transcriptional coactivator and phosphatase 4)
- IGF2BP2 (insulin like growth factor 2 mRNA binding protein 2)
- PABPC1L2A (poly(A) binding protein cytoplasmic 1 like 2A)
- PPM1A (protein phosphatase, Mg2+/Mn2+ dependent 1A)
- COL22A1 (collagen type XXII alpha 1 chain)
- FBXL16 (F-box and leucine rich repeat protein 16)
- MEF2C (myocyte enhancer factor 2C)
- RAB1A (RAB1A, member RAS oncogene family)
- SLC30A4 (solute carrier family 30 member 4)
- NCBP2 (nuclear cap binding protein subunit 2)
- TRIM39 (tripartite motif containing 39)
- STX6 (syntaxin 6)
- PITPNA (phosphatidylinositol transfer protein alpha)
- ZDHHC16 (zDHHC palmitoyltransferase 16)
- NRIP1 (nuclear receptor interacting protein 1)
- FBXW7 (F-box and WD repeat domain containing 7)
- CARF (calcium responsive transcription factor)
- NUP188 (nucleoporin 188)
- PSD4 (pleckstrin and Sec7 domain containing 4)
- MTDH (metadherin)
- VGLL3 (vestigial like family member 3)
- CCDC152 (coiled-coil domain containing 152)
- LYPD6 (LY6/PLAUR domain containing 6)
- FMR1 (fragile X messenger ribonucleoprotein 1)
- ITGA10 (integrin subunit alpha 10)
- FGF2 (fibroblast growth factor 2)
- POU2F2 (POU class 2 homeobox 2)
- PRND (prion like protein doppel)
- SMC1A (structural maintenance of chromosomes 1A)
- KDM6B (lysine demethylase 6B)
- PTPRD (protein tyrosine phosphatase receptor type D)
- PTGFRN (prostaglandin F2 receptor inhibitor)
- DEXI (Dexi homolog)
- MARCHF1 (membrane associated ring-CH-type finger 1)
- CREBBP (CREB binding lysine acetyltransferase)
- HELZ (helicase with zinc finger)
- PEG10 (paternally expressed 10)
- SSPN (sarcospan)
- PLCL1 (phospholipase C like 1 (inactive))
- LRRTM3 (leucine rich repeat transmembrane neuronal 3)
- TPRG1 (tumor protein p63 regulated 1)
- EPHA8 (EPH receptor A8)
- MTR (5-methyltetrahydrofolate-homocysteine methyltransferase)
- FBXO33 (F-box protein 33)
- VAMP4 (vesicle associated membrane protein 4)
- DNAL1 (dynein axonemal light chain 1)
- PCBP2 (poly(rC) binding protein 2)
- CYRIA (CYFIP related Rac1 interactor A)
- METTL8 (methyltransferase 8, tRNA N3-cytidine)
- KCTD12 (potassium channel tetramerization domain containing 12)
- ZFHX3 (zinc finger homeobox 3)
- PARVA (parvin alpha)
- REST (RE1 silencing transcription factor)
- PAX6 (paired box 6)
- PRTG (protogenin)
- ONECUT2 (one cut homeobox 2)
- NTN1 (netrin 1)
- KCNA1 (potassium voltage-gated channel subfamily A member 1)
- ST8SIA3 (ST8 alpha-N-acetyl-neuraminide alpha-2,8-sialyltransferase 3)
